Pathway: Sialic acid metabolism
Species: Rattus norvegicus
Database: Reactome, Enrichment Map gene sets
Identifier: R-RNO-4085001.1
Note: members projected from human orthologs

Genes (32):
- Cmas (cytidine monophosphate N-acetylneuraminic acid synthetase)
- Ctsa (cathepsin A)
- Glb1 (galactosidase, beta 1)
- Gne (glucosamine (UDP-N-acetyl)-2-epimerase/N-acetylmannosamine kinase)
- Nanp (N-acetylneuraminic acid phosphatase)
- Nans (N-acetylneuraminate synthase)
- Neu1 (neuraminidase 1)
- Neu2 (neuraminidase 2)
- Neu3 (neuraminidase 3)
- Neu4 (neuraminidase 4)
- Npl (N-acetylneuraminate pyruvate lyase)
- Slc35a1 (solute carrier family 35 member A1)
- St3gal1 (ST3 beta-galactoside alpha-2,3-sialyltransferase 1)
- St3gal2 (ST3 beta-galactoside alpha-2,3-sialyltransferase 2)
- St3gal3 (ST3 beta-galactoside alpha-2,3-sialyltransferase 3)
- St3gal4 (ST3 beta-galactoside alpha-2,3-sialyltransferase 4)
- St3gal5 (ST3 beta-galactoside alpha-2,3-sialyltransferase 5)
- St3gal6 (ST3 beta-galactoside alpha-2,3-sialyltransferase 6)
- St6gal1 (ST6 beta-galactoside alpha-2,6-sialyltransferase 1)
- St6gal2 (ST6 beta-galactoside alpha-2,6-sialyltransferase 2)
- St6galnac1 (ST6 N-acetylgalactosaminide alpha-2,6-sialyltransferase 1)
- St6galnac2 (ST6 N-acetylgalactosaminide alpha-2,6-sialyltransferase 2)
- St6galnac3 (ST6 N-acetylgalactosaminide alpha-2,6-sialyltransferase 3)
- St6galnac4 (ST6 N-acetylgalactosaminide alpha-2,6-sialyltransferase 4)
- St6galnac5 (ST6 N-acetylgalactosaminide alpha-2,6-sialyltransferase 5)
- St6galnac6 (ST6 N-acetylgalactosaminide alpha-2,6-sialyltransferase 6)
- St8sia1 (ST8 alpha-N-acetyl-neuraminide alpha-2,8-sialyltransferase 1)
- St8sia2 (ST8 alpha-N-acetyl-neuraminide alpha-2,8-sialyltransferase 2)
- St8sia3 (ST8 alpha-N-acetyl-neuraminide alpha-2,8-sialyltransferase 3)
- St8sia4 (ST8 alpha-N-acetyl-neuraminide alpha-2,8-sialyltransferase 4)
- St8sia5 (ST8 alpha-N-acetyl-neuraminide alpha-2,8-sialyltransferase 5)
- St8sia6 (ST8 alpha-N-acetyl-neuraminide alpha-2,8-sialyltransferase 6)
